# negative regulation of nucleocytoplasmic transport

Organism: Drosophila melanogaster
Source: Gene Ontology annotations
Aspect: biological process
Evidence codes: IGI genetic interaction

Any process that stops, prevents, or reduces the frequency, rate or extent of the directed movement of substances between the cytoplasm and the nucleus.

Genes annotated directly (1):
- Pka-C1 (Protein kinase, cAMP-dependent, catalytic subunit 1): involved in, IGI with smo (has input ci; part of negative regulation of smoothened signaling pathway) PMID:10862750

Further genes annotated to more specific terms (7):
how, mbo, Nup214, rdx, S6kII, Sxl, wts

Identifier: GO:0046823
Synonyms: down regulation of nucleocytoplasmic transport; down-regulation of nucleocytoplasmic transport; downregulation of nucleocytoplasmic transport
Parent terms: is a negative regulation of intracellular transport; is a regulation of nucleocytoplasmic transport
Regulates: negatively regulates nucleocytoplasmic transport
Child terms with annotated genes: negative regulation of protein import into nucleus (3); negative regulation of protein export from nucleus (2); negative regulation of RNA export from nucleus (2)
